Gene set: angioblast cell migration
Species: Danio rerio
Database: FishEnrichr library Phenotype GeneRIF
Set type: genes linked to the term through PubMed papers that mention both

Genes (9):
- apela (apelin receptor early endogenous ligand)
- egfl7 (EGF like domain multiple 7)
- erg (ETS transcription factor ERG)
- etsrp (ETS1-related protein)
- hey2 (hes related family bHLH transcription factor with YRPW motif 2)
- isl2a (ISL LIM homeobox 2a)
- sema3aa (sema domain, immunoglobulin domain (Ig), short basic domain, secreted, (semaphorin) 3Aa)
- syk (spleen tyrosine kinase)
- zap70 (zeta chain of T cell receptor associated protein kinase 70)
